Organism: Homo sapiens
Source: Probes & Drugs

Targets (5):
- FTL (ferritin light chain): biochemical pActivity 4.8
- KMT2A (lysine methyltransferase 2A): biochemical pActivity 4.6
- L3MBTL1 (L3MBTL histone methyl-lysine binding protein 1): biochemical pActivity 6.05
- MAPT (microtubule associated protein tau): biochemical pActivity 4.55
- MEN1 (menin 1): biochemical pActivity 4.6

Compound: PD233531
